Organism: Homo sapiens
Source: Alliance of Genome Resources disease annotations
Evidence codes: IAGP association of genotype and phenotype

Associated genes (1):
- SEPSECS (Sep (O-phosphoserine) tRNA:Sec (selenocysteine) tRNA synthase): implicated, IAGP

Disease: pontocerebellar hypoplasia type 2D
A pontocerebellar hypoplasia that is characterized by progressive microcephaly, profound intellectual disability, spasticity and seizure, has material basis in autosomal recessive inheritance of mutation in the SEPSECS gene.
Identifier: DOID:0060270
Synonyms: CEREBELLOCEREBRAL ATROPHY, PROGRESSIVE; PCCA; PCH2D
Parent terms: is a autosomal recessive disease; is a pontocerebellar hypoplasia type 2
